# TG(20:0/20:4(8Z,11Z,14Z,17Z)/20:1(11Z))

Organism: Homo sapiens
Source: Harmonizome dataset HMDB Metabolites of Enzymes
Set type: metabolite
Association: protein-metabolite associations by manual literature curation
Measurement: association by literature curation

Genes (34):
APOA1, APOA4, APOA5, APOB, APOC3, APOE, CD36, CEL, CES1, CETP, CPT1A, CPT1B, CPT2, DGAT1, DGAT2, LIPA, LIPC, LIPE, LIPF, LIPG, LPL, MGLL, MOGAT1, MOGAT2, MOGAT3,
MTTP, P4HB, PLB1, PNLIP, PNLIPRP1, PNLIPRP2, PNPLA3, PNPLA4, SLC27A1

Link: http://www.hmdb.ca/metabolites/HMDB46134
